PC(20:0/22:6(4Z,7Z,10Z,13Z,16Z,19Z))
Homo sapiens, Harmonizome dataset HMDB Metabolites of Enzymes

Link: http://www.hmdb.ca/metabolites/HMDB08288
Set type: metabolite
Association: protein-metabolite associations by manual literature curation
Measurement: association by literature curation

Genes (77):
- PLA2G4F (phospholipase A2 group IVF)
- PLD6 (phospholipase D family member 6)
- ATP8B3 (ATPase phospholipid transporting 8B3)
- ATP11C (ATPase phospholipid transporting 11C (ATP11C blood group))
- PLA2G4C (phospholipase A2 group IVC)
- PTDSS1 (phosphatidylserine synthase 1)
- PLD2 (phospholipase D2)
- APOA5 (apolipoprotein A5)
- PITPNB (phosphatidylinositol transfer protein beta)
- PLD4 (phospholipase D family member 4)
- PLA2G12A (phospholipase A2 group XIIA)
- PITPNM3 (PITPNM family member 3)
- PLSCR4 (phospholipid scramblase 4)
- ATP8B2 (ATPase phospholipid transporting 8B2)
- LPCAT2 (lysophosphatidylcholine acyltransferase 2)
- CEPT1 (choline/ethanolamine phosphotransferase 1)
- LRAT (lecithin retinol acyltransferase)
- PLA2G2A (phospholipase A2 group IIA)
- PLA2G4B (phospholipase A2 group IVB)
- PLA2G1B (phospholipase A2 group IB)
- PEBP1 (phosphatidylethanolamine binding protein 1)
- PLA2G3 (phospholipase A2 group III)
- PLD1 (phospholipase D1)
- PCYT1A (phosphate cytidylyltransferase 1A, choline)
- PEMT (phosphatidylethanolamine N-methyltransferase)
- CLC (Charcot-Leyden crystal galectin)
- ATP11A (ATPase phospholipid transporting 11A)
- ABCB4 (ATP binding cassette subfamily B member 4)
- PLSCR1 (phospholipid scramblase 1)
- SGMS1 (sphingomyelin synthase 1)
- ATP8A1 (ATPase phospholipid transporting 8A1)
- PLSCR3 (phospholipid scramblase 3)
- BDH1 (3-hydroxybutyrate dehydrogenase 1)
- PLA2G2D (phospholipase A2 group IID)
- PEBP4 (phosphatidylethanolamine binding protein 4)
- PLSCR2 (phospholipid scramblase 2)
- MOGAT2 (monoacylglycerol O-acyltransferase 2)
- PLA2G2F (phospholipase A2 group IIF)
- PLA2G2C (phospholipase A2 group IIC)
- LYPLA2 (lysophospholipase 2)
- LYPLA1 (lysophospholipase 1)
- LPCAT1 (lysophosphatidylcholine acyltransferase 1)
- PLB1 (phospholipase B1)
- PLSCR5 (phospholipid scramblase family member 5)
- PLA2G6 (phospholipase A2 group VI)
- PLCD3 (phospholipase C delta 3)
- CHPT1 (choline phosphotransferase 1)
- PLD3 (phospholipase D family member 3)
- PLA2G5 (phospholipase A2 group V)
- ATP10A (ATPase phospholipid transporting 10A (putative))
- LPCAT3 (lysophosphatidylcholine acyltransferase 3)
- LCAT (lecithin-cholesterol acyltransferase)
- PLA2G4D (phospholipase A2 group IVD)
- ARFGAP1 (ARF GTPase activating protein 1)
- PCTP (phosphatidylcholine transfer protein)
- ATP8B4 (ATPase phospholipid transporting 8B4 (putative))
- ATP8A2 (ATPase phospholipid transporting 8A2)
- ATP9A (ATPase phospholipid transporting 9A)
- ATP10D (ATPase phospholipid transporting 10D (putative))
- PNPLA6 (patatin like domain 6, lysophospholipase)
- PITPNM1 (phosphatidylinositol transfer protein membrane associated 1)
- ATP8B1 (ATPase phospholipid transporting 8B1)
- CHKA (choline kinase alpha)
- SCGB1A1 (secretoglobin family 1A member 1)
- PLA2G4E (phospholipase A2 group IVE)
- PLA2G2E (phospholipase A2 group IIE)
- PLA2G10 (phospholipase A2 group X)
- ATP10B (ATPase phospholipid transporting 10B (putative))
- PLA2G12B (phospholipase A2 group XIIB)
- PLTP (phospholipid transfer protein)
- PLA2G4A (phospholipase A2 group IVA)
- PITPNM2 (phosphatidylinositol transfer protein membrane associated 2)
- ATP11B (ATPase phospholipid transporting 11B (putative))
- SGMS2 (sphingomyelin synthase 2)
- PITPNA (phosphatidylinositol transfer protein alpha)
- PCYT1B (phosphate cytidylyltransferase 1B, choline)
- PLA2G15 (phospholipase A2 group XV)
